# FIZ1 (FLT3 interacting zinc finger 1)

Organism: Homo sapiens
Source: ChEA3 tissue library, adipose
Content: genes co-expressed with the factor in samples of this tissue

Co-expressed genes (300):
GTPBP3, SAMD10, DMAC2, ZNF784, ZNF768, GET4, MOSPD3, CDK2AP2, RTL8C, DDA1, ZNF579, TMUB1, ASPSCR1, PTMS, MRPL38, SAMD1, RFNG, GRINA, RAB4B, FAM89B, C1orf35, GLI4, FBXL12, ZNF865, ACD,
KIAA2013, MLF2, RBM42, RP4-583P15.15, PAXX, TMEM143, RING1, STRN4, PIGQ, SIRT6, GTPBP6, CPTP, RAB11B, CCDC106, LIME1, PRRT1, HMG20B, ZNF358, HSPB1, RNF208, DNAJC30, AKT1S1, TRMT61A, KPTN, MROH6,
MYPOP, TEAD2, ATG4B, RTL8A, TOLLIP, SCAMP4, AGPAT1, ZFTRAF1, G6PC3, PRR14, ZDHHC12, KMT5C, MTG2, TRIR, PPP2R3B, BRICD5, ARL2, MADCAM1, IDUA, RPUSD3, DMPK, FASTK, WRAP73, ZFPL1, TBX6,
BAG6, TMEM259, UCKL1, WIZ, CYB5R3, ZNF213, SIX5, LRRC47, QTRT1, SSBP4, SF3A2, SLC25A6, ZNF775, MIIP, CCDC97, ATG9A, C1orf159, TSR3, C6orf136, DPH1, PIDD1, MRPL4, SAC3D1, NELFA, TAF6L,
CDK16, TMEM175, MEN1, MBD3, IGSF8, GIPC1, ABHD17A, NAPA, ZNF524, GATD1, CACTIN, TMEM129, FAM174C, SPOUT1, ATP5F1D, GPR137, RER1, RANBP3, LRFN4, LYPLA2, TELO2, MDH2, ZDHHC8, INTS11, ARHGDIA,
MRPL28, HSD17B1, INPP5E, TMUB2, DHPS, PPDPF, FBXL15, RHOT2, IKBKG, MRPS34, SMPD4, METTL26, CDPF1, MCRIP1, ZGPAT, AC005077.14, ELP5, BSG, FBXL6, B3GAT3, POLRMT, RAB40C, TUSC1, MUS81, AURKAIP1,
RABL6, CDC34, ATAT1, CCDC22, RPP21, SLC39A3, UBE2J2, UBXN6, ADCK5, RBCK1, PYGO2, KIFC2, LRRC75B, COASY, RUSF1, WDR5, SCAMP3, AJM1, DUS1L, CRAT, UBALD1, ZGLP1, SLC75A1, ALG3, FAM234A,
MRPL41, POLR2L, FGF22, NDUFS8, GPR108, PTDSS2, DECR2, TBCB, SCAND1, ABCD1, FKBP2, CLPTM1, SGTA, TMEM150A, NFKBIB, NUDT16L1, FAAP20, LIN7B, CHMP1A, NAGPA, SLC2A4RG, DPAGT1, DOHH, IRF2BP1, MAP3K10,
ATG4D, TSEN54, NAA10, SF3B4, TMEM214, CUTA, SDR39U1, EHD1, PAM16, PCED1A, COL11A2, PIAS4, BORCS6, PPP5C, PRR22, EMD, ZNF787, PRXL2B, CCDC92, ZNF628, RELA, YIPF2, CAVIN3, MED24, INTS15,
NME4, LRP3, MRPL43, BBLN, MRM1, BCAT2, TSC22D4, LZTR1, TSPO, MIB2, CD320, WFS1, PPP1R16A, GNPTG, MED25, APBA3, RALY, PPP1R37, SLC35A4, DVL1, MLST8, TRMT2A, SLC38A10, SLC25A35, THAP8,
FDX2, CTU1, EEFSEC, PYCR2, JOSD2, BTBD2, PUF60, ETV2, GAS2L1, SLC33A2, FBXW5, SSNA1, PHPT1, ZNF580, DPP7, TMEM79, C8orf82, NOC4L, ADGRB1, RAD9A, GPAA1, ADCK1, TMEM11, REPIN1, RNASEK,
ENTPD6, MZT2B, CDC42EP1, SDHAF1, NOSIP, ESS2, WFIKKN1, CDC37, TBKBP1, AUP1, NT5C, MRPS26, TMEM115, IMPDH1, CTBP1, FRS3, FBXO44, MIEN1, NDOR1, RABEP2, SRRT, HDAC10, TRAF2, UBQLN4, VPS28
